Organism: Homo sapiens
Source: Enrichr library PhenGenI Association 2021
Set type: genes mapped to variants associated with a trait
Resource: https://www.ncbi.nlm.nih.gov/gap/phegeni

Genes (33):
- ANKRD18EP (ankyrin repeat domain 18E, pseudogene)
- ATP5MC2P2 (ATP5MC2 pseudogene 2)
- CELF4 (CUGBP Elav-like family member 4)
- COL27A1 (collagen type XXVII alpha 1 chain)
- DOCK1 (dedicator of cytokinesis 1)
- EPB41L3 (erythrocyte membrane protein band 4.1 like 3)
- HNRNPCP4 (heterogeneous nuclear ribonucleoprotein C pseudogene 4)
- IRX5 (iroquois homeobox 5)
- IRX6 (iroquois homeobox 6)
- KCNJ11 (potassium inwardly rectifying channel subfamily J member 11)
- KCNK5 (potassium two pore domain channel subfamily K member 5)
- KIF12 (kinesin family member 12)
- LHFPL3 (LHFPL tetraspan subfamily member 3)
- LMX1B (LIM homeobox transcription factor 1 beta)
- LOC100506124 (uncharacterized LOC100506124)
- MAPKAPK5P1 (MAPKAPK5 pseudogene 1)
- MIR135A2 (microRNA 135a-2)
- MYO1E (myosin IE)
- NCR3LG1 (natural killer cell cytotoxicity receptor 3 ligand 1)
- OR2H4P (olfactory receptor family 2 subfamily H member 4 pseudogene)
- OR2J4P (olfactory receptor family 2 subfamily J member 4 pseudogene)
- OTOL1 (otolin 1)
- PLCB1 (phospholipase C beta 1)
- RAB8B (RAB8B, member RAS oncogene family)
- RNA5SP326 (RNA, 5S ribosomal pseudogene 326)
- RNU6-36P (RNA, U6 small nuclear 36, pseudogene)
- RPL18P1 (ribosomal protein L18 pseudogene 1)
- RPL7P46 (ribosomal protein L7 pseudogene 46)
- RPS27L (ribosomal protein S27 like)
- SCN10A (sodium voltage-gated channel alpha subunit 10)
- SCN11A (sodium voltage-gated channel alpha subunit 11)
- SERPINA13P (serpin family A member 13, pseudogene)
- TOMM22P6 (TOMM22 pseudogene 6)

Set: Communication Disorders
